Organism: Drosophila melanogaster
Source: Gene Ontology annotations
Aspect: biological process
Evidence codes: IEA electronic annotation; IMP mutant phenotype; ISS sequence or structural similarity

Genes annotated directly (4):
- ATPsynCF6L (ATP synthase, coupling factor 6-like): involved in, ISS
- ATPsynD (ATP synthase, subunit D): involved in, IMP PMID:25220459
- ATPsynGL (ATP synthase, subunit G-like): involved in, ISS
- Fign (Fidgetin): involved in, ISS

Genes annotated directly: involved in, IEA (9):
- Ak2 (Adenylate kinase 2)
- blw (bellwether)
- ATPsynbetaL (ATP synthase, beta subunit-like)
- ATPsynbeta (ATP synthase, beta subunit)
- Vha55 (Vacuolar H[+]-ATPase 55kD subunit)
- Vha68-3 (Vacuolar H[+] ATPase 68kD subunit 3)
- Vha68-1 (Vacuolar H[+] ATPase 68kD subunit 1)
- Vha68-2 (Vacuolar H[+] ATPase 68 kDa subunit 2)
- Ak1 (Adenylate kinase 1)

Further genes annotated to more specific terms (52):
Ald1 Ald2 ATPsynB ATPsynC ATPsynCF6 ATPsyndelta ATPsynE ATPsynepsilonL ATPsynF ATPsynG ATPsyngamma ATPsynO CG11249 CG12229 CG13334 CG15458 CG15459 CG17300 CG2964 CG6650 CG7059 CG7069 CG7362 CG9010 CG9961
Datp Eno Gapdh1 Gapdh2 Gpdh1 Hex-A Hex-C Hex-t2 knon Ldh mt:ATPase6 mt:ATPase8 Neb-cGP Parg Pfk Pgi Pgk Pglym78 Pglym87 Pgm1 PyK SdhAL SdhBL SdhCL SdhD
sun Tpi

GO term: ATP metabolic process
The chemical reactions and pathways involving ATP, adenosine triphosphate, a universally important coenzyme and enzyme regulator.
Identifier: GO:0046034
Synonyms: ATP metabolism
Parent terms: is a nucleoside triphosphate metabolic process; is a purine ribonucleotide metabolic process; is a purine ribonucleoside triphosphate metabolic process
Child terms with annotated genes: glycolytic process (28); ATP biosynthetic process (29); ATP generation from poly-ADP-D-ribose (1)
